lipopolysaccharide transport
Canis lupus familiaris, Gene Ontology annotations

The directed movement of lipopolysaccharides into, out of or within a cell, or between cells, by means of some agent such as a transporter or pore. A lipopolysaccharide is any of a group of related, structurally complex components of the outer membrane of Gram-negative bacteria. Lipopolysaccharides consist three covalently linked regions, lipid A, core oligosaccharide, and an O side chain. Lipid A is responsible for the toxicity of the lipopolysaccharide.

Identifier: GO:0015920
Synonyms: LPS transport
Parent terms: is a lipid transport; is a carbohydrate derivative transport
Aspect: biological process
Evidence codes: IEA electronic annotation

Genes annotated directly (1):
- LBP (lipopolysaccharide binding protein): involved in, IEA
